Gene set: PMC9558712-Data Sheet 2.xlsx-POU3F4 P C327X Vs POU3F4 WT-Unnamed 0 POU3F4
Species: Homo sapiens
Database: Enrichr library Rummagene transcription factors
Study: PMC9558712
Set type: gene sets mined from supplementary tables of open-access papers
Resource: https://rummagene.com/

Genes (96):
ZNF580 OCEL1 SLC35F2 CARD6 ARHGAP4 HSPA1B ARID4B SLC39A7 RC3H1 NME7 DNAH17 EMP2 SRRT ZNF729 SRPRB RBM15 ARID5B BLOC1S4 DDX56 SLC6A20 RHBDD3 TEX15 CARS1 YPEL3 NOL9
SEMA3B NRN1 CADM4 ZNF107 NECTIN1 PPP1R15A TRPC5OS IL17RA PGP TOR1AIP2 SAFB2 DBNDD1 MGAT2 CFAP43 PRKRIP1 ST7L XYLT1 DUSP16 RASSF1 ETV4 PLD6 ZNF99 DHRS2 COL20A1 BNIP3
PRKD1 TMCC2 TMEM143 EXPH5 TBC1D5 PACC1 NPY1R DHCR24 JUN SLC60A2 ACP2 DNAJB1 TRIM11 FN1 ETV5 FNDC1 GRAMD1B SLC3A2 ART5 CEP295 LRRC46 PIGG RAD51C RMI2 ZNF91
LINGO1 DUSP8 SNTG2 GAL3ST1 SLC30A1 MCUR1 SELL PLXDC2 PDXP MCM9 TMEM214 FUZ HMGCR UBIAD1 SLC10A4 SERPINH1 BNIP3L ZNF208 MBD3 DUOXA1 TNKS
